positive regulation of protein O-linked glycosylation
Mus musculus, Gene Ontology annotations

Any process that activates or increases the frequency, rate or extent of protein O-linked glycosylation.

Identifier: GO:1904100
Synonyms: positive regulation of protein amino acid O-linked glycosylation; up regulation of protein amino acid O-linked glycosylation; up regulation of protein O-linked glycosylation; up-regulation of protein amino acid O-linked glycosylation; up-regulation of protein O-linked glycosylation; upregulation of protein amino acid O-linked glycosylation
Parent terms: is a positive regulation of glycoprotein biosynthetic process; is a regulation of protein O-linked glycosylation
Regulates: positively regulates protein O-linked glycosylation
Child terms with annotated genes: positive regulation of heparan sulfate proteoglycan biosynthetic process (3)
Aspect: biological process
Evidence codes: IMP mutant phenotype; ISO sequence orthology

Genes annotated directly (3):
- Pomt2 (protein-O-mannosyltransferase 2): involved in, ISO
- Il15 (interleukin 15): acts upstream of or within, IMP (occurs in CD8-positive, alpha-beta memory T cell) PMID:24509081
- Pomt1 (protein-O-mannosyltransferase 1): involved in, ISO

Further genes annotated to more specific terms (3):
Pxylp1, Ctnnb1, Tcf7l2
